Organism: Danio rerio
Source: Gene Ontology annotations
Aspect: molecular function
Evidence codes: IBA biological aspect of ancestor; IEA electronic annotation

Genes annotated directly (2):
- cavin1a (caveolae associated protein 1a): enables, IBA
- rpf1 (ribosome production factor 1 homolog): enables, IEA; IBA

GO term: rRNA primary transcript binding
Binding to an unprocessed ribosomal RNA transcript.
Identifier: GO:0042134
Synonyms: pre-rRNA binding
Parent terms: is a rRNA binding
